# inhibin binding

Organism: Homo sapiens
Source: miEAA, miRPathDB GO Molecular function mature

microRNAs (1):
hsa-miR-10b-5p
